# PMC7921413-41467 2021 21650 MOESM5 ESM.xlsx-002 DE-CD34 Blasts AP1 High JUN

Organism: Homo sapiens
Source: Enrichr library Rummagene transcription factors
Set type: gene sets mined from supplementary tables of open-access papers
Resource: https://rummagene.com/

Genes (266):
SGK1 RRP12 VAMP8 NR4A2 ATF4 MAFF TLR2 CITED2 H2AC18 DYNLL2 MYLIP MRC2 CD84 RB1CC1 TMEM65 FOS TAMALIN ITGA2B WDR74 PURB ANP32B GRK2 BTG2 ERN1 N4BP2
CLEC11A KLF6 PTGER4 PTP4A1 LMO4 GSE1 HMGA1 RAB32 DDX3Y CPA3 GABARAPL3 ATN1 H2AC19 DDX21 SBDS BCL3 GRB10 TYW1 TUBB2A LTBP1 SOCS3 AFF2 JOSD1 F13A1 NDRG1
CDKN1A EREG JUNB DMXL2 SPECC1 NR4A3 ATF3 FRAT2 JARID2 FOSL2 CDC25C YRDC EVI2A LETM2 MIDN PABPC3 TOP2B BCL2 GABARAPL1 KMT2C NR4A1 UBE2S CCL18 ZNF609 SLC2A14
IER5 ZFAND5 OTUD1 JMJD6 SIK1 PLAUR GRAMD4 CLASP2 RGS1 SH3PXD2A RASGRP3 IL6ST SPN CA2 H2AC21 PPP1R27 MT-CO1 SPPL3 RGS2 SFPQ SLC3A2 PLIN2 LRRFIP1 MT-CO2 MYB
SLC37A1 MT-ND4 MICAL2 EGR2 CPVL ANKRD28 TRPS1 RUNX1 BIN3 ZEB2 MXD1 BIRC2 EIF4A1 FAM117A SH2B3 CNBP MYADM BEST1 HDGF KIF9 RNF130 RPS28 ZBTB10 PABPC1 SRSF7
HNMT KLF2 TPT1P8 CITED4 AIFM3 ARL5B SLC2A6 ANKRD42 CEBPB RSL1D1 TPM4 CSRNP1 DDIT3 MEPCE H2AC20 HIRA EGR1 SAT1 IER2 PER1 INSR SERTAD1 RBKS LMO2 EIF5
RPL39L HBEGF TPT1 QSER1 HOXA5 HNRNPU PGPEP1 PPP1R16B NFKBID KCNE3 RGCC MARCKSL1 PTCH2 IRAK3 TRA2B QKI DUSP2 ABCA1 RHOB PDZD8 EMILIN2 KLF11 TIMP2 JUN ZBTB21
GADD45B SCUBE1 FAM53C CCL3L1 NSD1 NAMPT PPP1R15A ETV6 GAPDH RPL28 RBBP6 STK17B CABLES1 NFKBIZ AREG NUFIP2 LAMP1 PAXBP1 DUSP1 THSD7A IRS2 YBX3 LAT2 TRIM28 SLC2A3
LDB1 IBA57 JUND TAF13 RHOU FOSB CCNT1 ETF1 CD86 PLD1 MT-CYB MAFG HIPK1 FOSL1 CHMP1B TM9SF3 IL17RA CCL3L3 PKD2 SRGN PIM3 PTMS SPA17 PNRC1 ARID1B
PIK3CB BRI3 BCL2A1 CFD EPGN FUT4 WRNIP1 CCNL1 ZFP36 TRIM24 SYCP2L CD69 CEBPA KLF4 ESYT2 MCL1 NBEAL1 EGR3 PTGS2 SKIL RSRC2 RFX8 GNAQ CACNA2D4 ZBTB16
RAB44 WIPF3 LRP1 AGO3 KLF13 DLC1 FLT3 IRF2BP2 SRF CLEC7A ST3GAL1 NOP53 MLEC TYW1B CCL3 ADRA2A

Study: PMC7921413
